microRNA set: TMEM11
Species: Homo sapiens
Database: miEAA, miRTarBase mature

microRNAs (33):
hsa-miR-1273h-5p hsa-miR-3913-5p hsa-miR-30b-3p hsa-miR-30c-2-3p hsa-miR-6779-5p hsa-miR-887-5p hsa-miR-4728-5p hsa-miR-149-3p hsa-miR-6734-5p hsa-miR-423-5p hsa-miR-6883-5p hsa-miR-6780a-5p hsa-miR-30c-1-3p hsa-miR-6788-5p hsa-miR-5194 hsa-miR-6785-5p hsa-miR-1914-3p hsa-miR-450a-1-3p hsa-miR-3689a-3p hsa-miR-3122 hsa-miR-7112-5p hsa-miR-20a-3p hsa-miR-3689b-3p hsa-miR-3689c hsa-miR-6513-5p
hsa-miR-6738-5p hsa-miR-6721-5p hsa-miR-7106-5p hsa-miR-544b hsa-miR-6089 hsa-miR-6799-5p hsa-miR-3184-5p hsa-miR-186-5p
